Organism: Homo sapiens
Source: ChEA3 tissue library, prostate
Content: genes co-expressed with the factor in samples of this tissue

Co-expressed genes (300):
CORO2B, RGS21, POU2AF2, HMX3, OLIG1, BMX, TUBB2B, HEPACAM2, IRAG2, RGS13, HMX2, PSD2, GNG13, NOXO1, IGHV5-78, POU2F3, GUCA1A, TRPM5, PIK3R5, MATK, AVIL, LIN28B, SPIB, CHAT, DAZ2,
ALKAL1, GNAT3, PRSS29P, USP41P, KCNJ4, RP11-330H6.5, DRD5P2, RCOR2, DPYSL5, DRD5P1, KCNB2, DRD5, CNPY1, CH17-13I23.2, TLX3, COL9A3, HTR3E, DMRTB1, ISM2, CNR1, NKAIN1P1, IL17RB, ATP2A3, SH2D6, MYBPC2,
RBM38, OGDHL, HLA-DPB2, AVPR2, OLIG2, MFNG, LZTS1, ALOX5, APOBEC1, KCNH3, CNTN6, BNIP5, GFI1B, DGKI, PLA2G4A, RP11-529A4.12, RP11-118B18.3, NRTN, CPB1, RSPO4, HOXC10, BIK, HCK, HOXC4, H1-9P,
FADS2B, TAMALIN, NMU, TSPAN12, CCL25, DAZ1, TMEM108, USH1C, ALPK3, UCP2, CRB3P1, UBE2QL1, PDE2A, KCNIP4, PDCL2, SCN3A, ANO2, OR13A1, SLC18A3, MIR9-1HG, ARHGAP4, TTYH1, CCNP, PLCB2, RP11-546B8.6,
NCF4, CSK, RAB33A, RP11-834C11.12, DLL3, CENPV, LINGO1, CENPUP2, LRRC10B, HOXC11, ARNT2, TMPRSS5, MYCN, DPYSL3, SMTNL2, RP11-540B6.2, TUBA1A, PLEKHJ1, OPCML, CARMIL3, CNIH2, PIMREG, APBA2, GRIK2, CALHM1,
OVOL3, HOXA4, ENO3, CORO7, NEUROG1, HOXA2, CLPSL2, ARHGEF19, SOX8, SALL2, RP11-710M11.1, INSM1, HSPA2, KCNG2, ST6GALNAC5, LRRC56, NUS1P2, ACTG1P22, UBTFL1, TSPAN32, MACROH2A2, HERC2P10, CPSF4L, ASCL2, WSCD1,
DSCAML1, TTC41P, SPINDOC, RP11-345F18.1, RP11-263K4.1, RPS2P55, RP5-1187M17.10, SOX2, CRYBB1, REC8, DNAI2, LIMD2, RBFOX1, ABCB9, ZNF804A, PAFAH1B3, COX4I1P1, RP11-123C21.3, CTD-2540L5.9, PHB1P13, RP11-673D15.8, C16orf86, LRRC74A, RP11-123C21.2, DIRAS2,
CDK2AP1, RP11-358N4.3, HMGB1P14, RP11-54J7.2, TRIM53AP, KCNJ11, RPUSD1, GLIPR1L1, TAGLN3, RP11-474L23.3, OR2AJ1, PLEKHG7, INTS6L, RP11-350D17.3, RP11-145A3.4, TRAJ29, SPSB4, C1QTNF4, MMP21, AC138649.1, RP11-59H7.1, DAZ4, DGKZ, SNRPGP14, VAV1,
PDXP, RP11-673D15.9, RPS3AP42, SULT4A1, GNB3, SERPINF2, C6orf15, RP4-612C19.1, RP11-1006G14.3, RPSAP51, PPIAP6, COXFA4L2, NXPH4, GPC2, RP11-680L20.1, RBMS2P1, B4GALNT4, RP11-46I1.2, DHRS4L1, MEX3B, OLFM3, TSSC4, HNRNPMP1, IGHVII-60-1, EGLN3P1,
CLN6, BTG1P1, STAC3, HNRNPA1P39, RP11-1006G14.5, ADAMTS7P3, RP11-511H9.3, RPL32P26, AC124312.1, RP11-801G16.2, YWHABP1, SNRPGP18, TMPRSS6, ADORA1, TAS2R50, HOXC6, RP11-326L17.1, DUSP8P2, RP11-211A18.2, RP11-69H7.4, RPS20P33, TAS2R19, SYNGR3, RP11-56H7.2, TNFSF8,
RP11-56B16.1, RP11-1012A1.10, C7orf33, ACTL8, VMA22, CTF2P, PAWRP1, AP000349.1, AP000349.2, RP13-672B3.5, RPL21P5, RP11-364B14.3, RPS26P56, NDUFB11P1, AC006539.2, IGKV3D-7, MZT1P1, SARS2, RP11-438N5.2, LRFN4, AGRP, RP11-540B6.3, SIX6, ACYP1, HCN4,
DCLK2, TECTA, PNMA6A, WBP1LP7, TAS2R15P, ESX1, SNAI1, HNRNPA1P50, ATP5PBP1, POLR3DP1, CBLN1, RPL21P1, HOXC8, BUB3, RGS14, KLRC4, TMEM74B, PAM16, DOC2GP, CTD-2017C7.3, RP11-393I23.3, NANOGP8, RP11-210N13.1, MRPL57P8, GPR84

Transcription factor: HOXC5 (homeobox C5)
